Organism: Homo sapiens
Source: Harmonizome dataset GO Molecular Function Annotations 2025
Set type: molecular function
Association: gene-molecular function associations from curated gene annotations
Measurement: association by literature curation

Genes (40):
- ABL1 (ABL proto-oncogene 1, non-receptor tyrosine kinase)
- ADAM9 (ADAM metallopeptidase domain 9)
- ADCY4 (adenylate cyclase 4)
- ADCY6 (adenylate cyclase 6)
- AVPR1A (arginine vasopressin receptor 1A)
- AVPR1B (arginine vasopressin receptor 1B)
- CAVIN2 (caveolae associated protein 2)
- CAVIN3 (caveolae associated protein 3)
- CCDC88A (coiled-coil and HOOK domain protein 88A)
- DACT1 (dishevelled binding antagonist of beta catenin 1)
- DACT2 (dishevelled binding antagonist of beta catenin 2)
- DACT3 (dishevelled binding antagonist of beta catenin 3)
- DSPP (dentin sialophosphoprotein)
- GRK5 (G protein-coupled receptor kinase 5)
- HDAC5 (histone deacetylase 5)
- HDAC7 (histone deacetylase 7)
- HDAC9 (histone deacetylase 9)
- HINT1 (histidine triad nucleotide binding protein 1)
- HSPB1 (heat shock protein family B (small) member 1)
- IRS1 (insulin receptor substrate 1)
- ITGAV (integrin subunit alpha V)
- NELL1 (neural EGFL like 1)
- NELL2 (neural EGFL like 2)
- PDLIM5 (PDZ and LIM domain 5)
- PICK1 (protein interacting with PRKCA 1)
- PKN1 (protein kinase N1)
- PKP2 (plakophilin 2)
- PLEK (pleckstrin)
- PRKCB (protein kinase C beta)
- PRKCSH (PRKCSH beta subunit of glucosidase II)
- PRKD2 (protein kinase D2)
- RACK1 (receptor for activated C kinase 1)
- SQSTM1 (sequestosome 1)
- TIRAP (TIR domain containing adaptor protein)
- TOP2A (DNA topoisomerase II alpha)
- TRPV4 (transient receptor potential cation channel subfamily V member 4)
- TWF2 (twinfilin actin binding protein 2)
- UGT1A10 (UDP glucuronosyltransferase family 1 member A10)
- UGT1A7 (UDP glucuronosyltransferase family 1 member A7)
- YWHAG (tyrosine 3-monooxygenase/tryptophan 5-monooxygenase activation protein gamma)

Gene list: protein kinase C binding
Interacting selectively and non-covalently with protein kinase C. (Gene Ontology, GO_0005080)
Link: http://amigo.geneontology.org/amigo/term/GO:0005080
